negative regulation of hippocampal neuron apoptotic process
Macaca mulatta, Gene Ontology annotations

Any process that stops, prevents, or reduces the frequency, rate or extent of cell death by apoptotic process in hippocampal neurons.

Identifier: GO:0110091
Parent terms: is a negative regulation of neuron apoptotic process; is a regulation of hippocampal neuron apoptotic process
Regulates: negatively regulates hippocampal neuron apoptotic process
Aspect: biological process
Evidence codes: IEA electronic annotation

Genes annotated directly (1):
- CX3CL1 (C-X3-C motif chemokine ligand 1): involved in, IEA
